# chr1 1167104 1169087

Organism: Homo sapiens
Source: miEAA, miRBase Cluster precursor

microRNAs (3):
- hsa-mir-429
- hsa-mir-200b
- hsa-mir-200a
